# Bicuculline

Organism: Homo sapiens
Source: Harmonizome dataset CTD Gene-Chemical Interactions
Set type: chemical
Association: gene-chemical associations by manual literature curation
Measurement: association by literature curation

Bicuculline is a light-sensitive competitive antagonist of GABAA receptors. It was originally identified in 1932 in plant alkaloid extracts and has been isolated from Dicentra cucullaria, Adlumia fungosa, Fumariaceae, and several Corydalis species. (Chemical Entities of Biological Interest Ontology, CHEBI_3092)

Genes (17):
GRIN2D, MAPK1, MAPK3, NGF, TH, GRIA2, GRIA1, RARA, CREB1, GNRH1, OXTR, MPDZ, NCOR2, GABRA1, HDAC5, GABRB1, ARC

Link: http://ctdbase.org/detail.go?type=chem&acc=D001640
